Disease: osteogenesis imperfecta
Species: Xenopus tropicalis
Database: Alliance of Genome Resources disease annotations
Description: An osteochondrodysplasia that has material basis in a deficiency in type-I collagen which results in brittle bones and defective connective tissue.
Identifier: DOID:12347
Synonyms: brittle bone disease; Fragilitas Ossium; Lobstein's Disease; Lobstein's syndrome; Lobstein Disease; Lobsteins Disease
Parent terms: is a osteochondrodysplasia; is a collagen disease
Child terms with annotated genes: Bruck syndrome (1); Cole-Carpenter syndrome (2); osteoporosis-pseudoglioma syndrome (1); osteogenesis imperfecta type 1 (1); osteogenesis imperfecta type 8 (5); osteogenesis imperfecta type 7 (1); osteogenesis imperfecta type 17 (1); osteogenesis imperfecta type 3 (3); osteogenesis imperfecta type 4 (2); osteogenesis imperfecta type 2 (3); osteogenesis imperfecta type 13 (1); osteogenesis imperfecta type 14 (1); osteogenesis imperfecta type 5 (2); osteogenesis imperfecta type 16 (1); osteogenesis imperfecta type 10 (1); osteogenesis imperfecta type 15 (1); osteogenesis imperfecta type 12 (1); osteogenesis imperfecta type 9 (1); osteogenesis imperfecta type 6 (1); osteogenesis imperfecta type 11 (1); gnathodiaphyseal dysplasia (1); osteogenesis imperfecta type 19 (1); osteogenesis imperfecta type 18 (1); osteogenesis imperfecta type 20 (1); osteogenesis imperfecta type 21 (1)
Evidence codes: IEA electronic annotation

Associated genes (7):
- bmp1 (bone morphogenetic protein 1): implicated via orthology, IEA based on bmp1a (Dre)
- ccdc134 (coiled-coil domain containing 134): implicated via orthology, IEA based on CCDC134 (Hsa)
- col1a1 (collagen, type I, alpha 1): implicated via orthology, IEA based on COL1A1 (Hsa); IEA based on COL1A1 (Hsa), Col1a1 (Mmu), col1a1a (Dre), col1a1b (Dre)
- col1a2 (collagen type I alpha 2): implicated via orthology, IEA based on COL1A2 (Hsa), Col1a2 (Mmu), col1a2 (Dre)
- phldb1 (pleckstrin homology-like domain, family B, member 1): implicated via orthology, IEA based on PHLDB1 (Hsa)
- smad4 (SMAD family member 4): implicated via orthology, IEA based on Smad4 (Mmu)
- smpd3 (sphingomyelin phosphodiesterase 3): implicated via orthology, IEA based on Smpd3 (Mmu)

Further genes annotated to more specific terms (26):
- ppib (peptidylprolyl isomerase B)
- plod2 (procollagen-lysine, 2-oxoglutarate 5-dioxygenase 2)
- tmem38b (transmembrane protein 38B)
- suco (SUN domain containing ossification factor)
- p3h1 (prolyl 3-hydroxylase 1)
- kdelr2 (KDEL endoplasmic reticulum protein retention receptor 2)
- sp7 (Sp7 transcription factor)
- ifitm5 (interferon induced transmembrane protein 5)
- wnt1 (Wnt family member 1)
- tent5a (terminal nucleotidyltransferase 5A)
- sec24d (SEC24 homolog D, COPII coat complex component)
- LOC101734646 (prolyl 3-hydroxylase 1-like)
- crtap (cartilage associated protein)
- LOC101734514 (prolyl 3-hydroxylase 1-like)
- mesd (mesoderm development LRP chaperone)
- lrp5 (LDL receptor related protein 5)
- ano5 (anoctamin 5)
- mbtps2 (membrane bound transcription factor peptidase, site 2)
- serpinh1 (serpin peptidase inhibitor, clade H (heat shock protein 47), member 1, (collagen binding protein 1))
- creb3l1 (cAMP responsive element binding protein 3-like 1)
- serpinf1 (serpin peptidase inhibitor, clade F (alpha-2 antiplasmin, pigment epithelium derived factor), member 1)
- LOC101733740 (prolyl 3-hydroxylase 1-like)
- LOC105945914 (prolyl 3-hydroxylase 1-like)
- p4hb (prolyl 4-hydroxylase subunit beta)
- sparc (secreted protein, acidic, cysteine-rich (osteonectin))
- fkbp10 (FKBP prolyl isomerase 10)
